Organism: Macaca mulatta
Source: Gene Ontology annotations
Aspect: biological process
Evidence codes: IEA electronic annotation

Genes annotated directly: involved in, IEA (6):
GEN1, NDC80, TPR, MAD1L1, XRCC3, DYNC1LI1

GO term: positive regulation of mitotic cell cycle spindle assembly checkpoint
Any process that increases the rate, frequency, or extent of the mitotic cell cycle spindle assembly checkpoint, a cell cycle checkpoint that delays the metaphase/anaphase transition of a mitotic nuclear division until the spindle is correctly assembled and chromosomes are attached to the spindle.
Identifier: GO:0090267
Parent terms: is a positive regulation of cell cycle process; is a positive regulation of spindle checkpoint; is a regulation of mitotic cell cycle spindle assembly checkpoint
Regulates: positively regulates mitotic spindle assembly checkpoint signaling
